microRNA set: SH3GL1
Species: Homo sapiens
Database: miEAA, NPInter mature

microRNAs (5):
hsa-miR-193b-3p, hsa-miR-218-1-3p, hsa-miR-320b, hsa-miR-744-3p, hsa-miR-877-3p
